Organism: Homo sapiens
Source: Rat Genome Database disease ontology annotations
Evidence codes: EXP inferred from experiment; IAGP association of genotype and phenotype

Genes annotated directly (3):
- HLA-DQB1 (major histocompatibility complex, class II, DQ beta 1): susceptibility, IAGP PMID:16803516
- MTHFR (methylenetetrahydrofolate reductase): EXP from CTD PMID:17303386
- POU4F1 (POU class 4 homeobox 1): EXP from CTD PMID:20190800

Further genes annotated to more specific terms (1):
FOXP3

Disease: Uterine Cervical Dysplasia
Abnormal development of immature squamous EPITHELIAL CELLS of the UTERINE CERVIX, a term used to describe premalignant cytological changes in the cervical EPITHELIUM. These atypical cells do not penetrate the epithelial BASEMENT MEMBRANE.
Identifier: DOID:9006096
Synonyms: Cervix Dysplasia
Parent terms: is a pre-malignant neoplasm; is a cervix disease
Child terms with annotated genes: Squamous Intraepithelial Lesions of the Cervix (1)
